microRNA set: clathrin-coated pit
Species: Homo sapiens
Database: miEAA, miRPathDB GO Cellular component mature

microRNAs (5):
hsa-miR-106b-5p hsa-miR-181d-5p hsa-miR-34a-5p hsa-miR-744-5p hsa-miR-93-5p
